# cytoplasm (part 2 of 3)

Organism: Drosophila melanogaster
Source: Gene Ontology annotations
Aspect: cellular component
Further genes annotated only to more specific terms: 3348
Evidence codes: EXP inferred from experiment; HDA high-throughput direct assay; IBA biological aspect of ancestor; IC inferred by curator; IDA direct assay; IEA electronic annotation; IMP mutant phenotype; ISM sequence model; ISS sequence or structural similarity; NAS non-traceable author statement; TAS traceable author statement

The contents of a cell excluding the plasma membrane and nucleus, but including other subcellular structures.

Genes annotated directly, continued:
- LeuRS: located in, TAS PMID:26761199
- lft: is active in, IBA | located in, IDA PMID:19710173; IEA
- lig: is active in, IBA | located in, IDA PMID:12524348; IDA PMID:14668197; IEA
- lin: located in, IDA PMID:10837029; IEA
- Lk6: is active in, IBA | located in, IDA PMID:15487973; IDA PMID:9044051
- Lkb1: is active in, IBA | located in, IDA PMID:17507418; IEA
- Lmpt: located in, HDA PMID:26896675
- lncRNA:yar (yellow-achaete intergenic RNA): located in, IDA PMID:21775470; IEA
- loaf: located in, IMP PMID:34003117
- loco: is active in, IBA | located in, IDA PMID:16213218; IEA
- lola: located in, IDA PMID:29212035
- loqs (loquacious): is active in, IBA | located in, EXP PMID:15918769; IEA
- lost: is active in, IBA | located in, IDA PMID:21752933
- Lpin: located in, IDA PMID:20977671; IDA PMID:21300783
- lqfR: located in, IDA PMID:23029494; IEA
- Lrr47: located in, IDA PMID:9602138
- Lrrk: is active in, IBA | located in, IDA PMID:21159966; IEA
- Lsd-2: located in, EXP PMID:12077142; EXP PMID:12676093; EXP PMID:14550535; IEA
- LTV1 (LTV1 ribosome biogenesis factor): located in, EXP PMID:25858587; IEA
- LysRS: is active in, IBA | located in, TAS PMID:26761199; IEA
- Mad: located in, IDA PMID:16510868; EXP PMID:17507407; EXP PMID:9502724; EXP PMID:9502733; 1 more
- mad2: located in, IDA PMID:15886105; IDA PMID:18562695
- mael: located in, IDA PMID:12538514; EXP PMID:17428915; EXP PMID:19758565; EXP PMID:23159368; 2 more
- mago: located in, IDA PMID:11691839; EXP PMID:12730685; IDA PMID:17628520; IEA
- mamo: located in, IDA PMID:17600690
- MAN1: located in, EXP PMID:16439308; IEA
- mars: is active in, IBA | located in, IDA PMID:15922738; IDA PMID:18761010; IEA
- mas: located in, IDA PMID:8817456
- mask: located in, HDA PMID:26896675; IEA
- mbc (myoblast city): is active in, IBA | located in, IDA PMID:9245788; IEA
- mbf1: located in, IDA PMID:15306851
- mbl: is active in, IBA | located in, IDA PMID:20652497
- mbm (mushroom body miniature): located in, IDA PMID:15375215; IDA PMID:24615015; IEA
- mbt: is active in, IBA | located in, IDA PMID:18636970
- Mdh1: located in, IDA PMID:45555
- me31B: located in, EXP PMID:11546740; EXP PMID:20452345; HDA PMID:25294944; EXP PMID:28945271; 1 more
- Med (Medea): located in, EXP PMID:14534137; EXP PMID:18794353; HDA PMID:26896675; EXP PMID:9502724; 2 more
- MED6: located in, IDA PMID:11438678
- mei-218: located in, IDA PMID:11809824
- mei-P26: located in, EXP PMID:23122292; ISS; IEA
- Meics: located in, IDA PMID:11472846
- Mer: located in, IDA PMID:8666669; IDA PMID:9012516; IDA PMID:9647651
- MetRS: located in, TAS PMID:26761199
- Mettl14: located in, IDA PMID:28675155
- Mettl5: located in, IDA PMID:32350990; IEA
- mgr: is active in, IBA | located in, IDA PMID:22451918; IEA
- mib1: is active in, IBA | located in, IDA PMID:15760269; IEA
- mib2: is active in, IBA | located in, IDA PMID:17954605; IDA PMID:18216171; IEA
- mira (miranda): located in, TAS PMID:11117747; IDA PMID:12586070
- Mitofilin: located in, IDA PMID:29456190
- MKP-4: located in, EXP PMID:18456458; IEA
- Mkp3: is active in, IBA | located in, EXP PMID:11742539; IEA
- Mlf: is active in, IBA | located in, IDA PMID:11137299; IDA PMID:17121541; IEA
- Mms19: located in, IDA PMID:29361561; IEA
- Mo25: located in, IDA PMID:18054329
- Mob2 (Mob2): is active in, IBA | located in, IDA PMID:15975907; IDA PMID:19834743; IEA
- mod: located in, IDA PMID:16877538
- Moe (Moesin): colocalizes with, IDA PMID:20519583 | located in, NAS PMID:15183186; IDA PMID:19592131; IDA PMID:24413568; IDA PMID:28554770; 1 more
- mora: located in, IDA (existence overlaps mitotic interphase) PMID:31907206; IEA
- Mp20: located in, HDA PMID:26896675
- mRNA-cap: located in, IDA PMID:28588207
- Mrtf: located in, IDA PMID:15239956
- msk: located in, IDA PMID:23885126; IEA
- Msp300: is active in, IBA | located in, IDA PMID:16337624
- mst: is active in, IBA | located in, IDA PMID:21285248
- Mst89B: located in, NAS PMID:9799434
- mtd: located in, IDA PMID:22427641
- MTF-1: located in, IDA PMID:16751183; HDA PMID:26896675
- mTor: is active in, IBA | located in, HDA PMID:26896675
- Mtr3: located in, IDA PMID:16407406; IEA
- mts: located in, IDA PMID:18798690; IDA PMID:19374896; IDA PMID:7844174
- mus304: located in, IDA PMID:10733527; IEA
- muskelin (muskelin): is active in, IBA | located in, IDA PMID:20368978; ISS PMID:12384287
- mxt: is active in, IBA | located in, IDA PMID:23716590; IEA
- Myc: located in, EXP PMID:25999153; IEA
- Myo31DF: is active in, IBA | located in, EXP PMID:16598258; EXP PMID:22491943; EXP PMID:7589814; IEA
- Myo61F: is active in, IBA | located in, EXP PMID:22491943; EXP PMID:25659376; EXP PMID:7589814; IEA
- N: located in, IDA PMID:20482700
- Naa60: located in, IC PMID:21750686
- Nap1: located in, IDA PMID:25228646; IDA PMID:8649423
- Nasp (Nuclear autoantigenic sperm protein): located in, EXP PMID:36930688; IEA
- nau: located in, IDA PMID:1902570
- ND-42: is active in, IBA | located in, IDA PMID:23509070; IEA
- Nedd4: is active in, IBA | located in, IDA PMID:15620649; IDA PMID:17074801; IDA PMID:22110599; IEA
- Nep4: located in, EXP PMID:19880729; IEA
- neur: located in, IDA PMID:12852858; IDA PMID:18061562; IDA PMID:28400441
- Nf-YC: located in, HDA PMID:26896675
- Nin: located in, EXP PMID:30626718; IEA
- ninaC: located in, IDA PMID:1569127; IDA PMID:25822849; IEA
- Nipped-A: located in, IDA PMID:16508010; IEA
- nkd: is active in, IBA | located in, IDA PMID:10693810; IDA PMID:16849595; IEA
- Nlp: is active in, IBA | located in, IDA PMID:25228646
- Nph: is active in, IBA | located in, IDA PMID:25228646
- Nprl2: located in, IDA PMID:24786828; IEA
- Nprl3: located in, IDA PMID:24786828; IEA
- Nrt: located in, HDA PMID:24292889
- Ns3: located in, IDA PMID:18628395; IDA PMID:23436180; IEA
- Nsf2: located in, NAS PMID:10218158; ISS; IEA
- nsl1 (non-specific lethal 1): located in, IDA PMID:20551180
- NTPase: is active in, IBA | located in, IDA PMID:19467631
- nudC: is active in, IBA | located in, EXP PMID:33602059; IDA PMID:9376324; IEA
- numb: located in, IDA PMID:10625542; EXP PMID:26481050; IEA
- Nup154: located in, IDA (part of invertebrate nurse cell) PMID:17410542; IDA PMID:22718353; IEA
- Nup98-96: located in, IDA PMID:25197089
- Nurf-38: located in, IDA PMID:9784495; IEA
- nwk (nervous wreck): located in, IDA PMID:23926047
- nxf2: located in, IDA PMID:11780633; EXP PMID:31219034; IEA
- Nxt1: located in, IDA PMID:11780633
- Ocrl: is active in, IBA | located in, IDA PMID:21658948
- orb: is active in, IBA | located in, IDA PMID:10101171; IDA PMID:14973288; IEA
- orb2: is active in, IBA | located in, IDA PMID:21900268; IDA PMID:23209437; HDA PMID:26896675; IEA
- Ostgamma: located in, HDA PMID:26896675
- Ote (Otefin): located in, EXP PMID:22751930; EXP PMID:9199347; IEA
- otu: located in, EXP PMID:11287191; EXP PMID:1737618; EXP PMID:30879902; EXP PMID:7851643; 1 more
- ovo: located in, EXP PMID:1712294; EXP PMID:7748792; EXP PMID:7935398; EXP PMID:9012532; 1 more
- p: is active in, IBA | located in, IDA PMID:17632576
- p115: located in, EXP PMID:12876273; IEA
- p120ctn: is active in, IBA | located in, IDA PMID:12551951
- p23: located in, EXP PMID:38283991; IEA
- p38c (p38c MAP kinase): is active in, IBA | located in, IDA PMID:25254641; IEA
- p47: located in, HDA PMID:24292889
- pAbp: located in, IDA PMID:10890448; IDA PMID:21782810; IEA
- Pabp2: located in, IDA PMID:10481015; IEA
- Pak: is active in, IBA | located in, IDA PMID:8628256; IEA
- Pak3: is active in, IBA | located in, IDA PMID:15777717; IEA
- PAN3: located in, HDA PMID:25294944
- papi: located in, EXP PMID:21447556; IEA
- PAPLA1: is active in, IBA | located in, HDA PMID:25294944
- park (parkin): is active in, IBA | located in, IDA PMID:16002472; IDA PMID:20194754; IDA PMID:20869429; IEA
- path: located in, EXP PMID:22574197; IEA
- Patj: located in, TAS PMID:11076972
- Patr-1 (Protein associated with topo II related - 1): located in, IDA PMID:23097047
- PCID2: located in, IDA PMID:18086857; EXP PMID:33602059; IEA
- PCNA: located in, IDA PMID:17087725; IEA
- PCNA2: located in, EXP PMID:17087725; IEA
- pcs: located in, IDA PMID:16987509
- Pcyt2: located in, IDA PMID:18922025
- Pdi: located in, IDA PMID:19303437
- Pdk1: located in, HDA PMID:26896675; ISS; IEA
- Pdp: located in, IDA PMID:16510868
- pelo: located in, IDA PMID:16280348; IDA PMID:30824860; IEA
- Pen: located in, IDA PMID:7790350; IEA
- per: is active in, IBA | located in, NAS PMID:12015613; TAS PMID:12626480; IDA PMID:12944510; IDA PMID:15356209; 4 more
- pim: located in, IDA PMID:12231632; IEA
- Pink1: located in, IDA PMID:19048081
- pira: is active in, IBA | located in, IDA PMID:22699913
- Pits: located in, IDA PMID:27622813
- piwi: located in, IDA PMID:21831924; IDA PMID:26494711; IDA PMID:26808625; IDA PMID:29735528; 1 more
- pix: located in, IDA PMID:16291791; IEA
- pk: located in, TAS PMID:12414186
- Pka-R1: located in, HDA PMID:26896675
- Pka-R2: located in, EXP PMID:10480936; IDA PMID:9196067; IEA
- PKD: located in, IDA PMID:16750940; IEA
- Pkg21D: located in, IDA PMID:15218025; IEA
- Pkn: located in, IDA PMID:17507675; IDA PMID:28712722; IEA
- pll: is active in, IBA | located in, IDA PMID:7635064; IDA PMID:9609827; IEA
- polo: is active in, IBA | located in, IDA PMID:19529778; IEA
- Polr2C: located in, IDA PMID:18158896
- pon: located in, IDA PMID:16243032 | part of, IDA PMID:16243032
- Pop2: located in, IDA PMID:15215893; IEA
- Pp1alpha-96A: is active in, IBA | located in, HDA PMID:26896675
- Pp4-19C: is active in, IBA | located in, EXP PMID:26586222; IDA PMID:9570751; IEA
- PpD3: located in, IDA PMID:10899584
- PPO3: located in, HDA PMID:26896675
- PpV: is active in, IBA | located in, IDA PMID:8223492; IEA
- PpY-55A: is active in, IBA | located in, IDA PMID:8586649; IEA
- PPYR1: is active in, IBA | located in, IDA PMID:16530491
- PrBP: is active in, IBA | located in, IDA PMID:18503409; IEA
- PRL-1: is active in, IBA | located in, IDA PMID:23577193; IEA
- pros: located in, EXP PMID:18342578; IEA
- Prosalpha3: located in, IDA PMID:12421421; IEA
- Prosalpha6: located in, IDA PMID:17728345; IEA
- Prosalpha6T: located in, IDA PMID:17728345; IEA
- Prp8: located in, IDA PMID:24722212
- Prx2: located in, EXP PMID:11677042; IEA
- ps: is active in, IBA | located in, EXP PMID:28525754; IEA
- PsGEF: located in, IDA PMID:19422675
- psidin (phagocyte signaling impaired): is active in, IBA | located in, IDA PMID:21406550
- PTP-ER: located in, IDA PMID:10394362
- Ptp61F: is active in, IBA | located in, IDA PMID:8463208; IEA
- Ptpa: is active in, IBA | located in, EXP PMID:26586222; IEA
- Pu: is active in, IBA | located in, IDA PMID:7706401
- pug (pugilist): located in, IDA PMID:9832531; IEA
- pum: is active in, IBA | located in, IDA PMID:15541314; IDA PMID:1576962; HDA PMID:25294944; IEA
- Pur-alpha: located in, IDA PMID:22614836
- pyd3: located in, HDA PMID:26896675; IEA
- Pym: is active in, IBA | located in, IDA PMID:14968132; EXP PMID:24967911; IEA
- qkr54B: located in, IDA PMID:9804767
- qua: located in, IDA PMID:8044841
- r2d2: is active in, IBA | located in, IDA PMID:18299191; IDA PMID:26257286; IDA PMID:32504809
- Rab1 (Rab1): located in, HDA PMID:25294944
- Rab10: located in, IDA PMID:23369713; IEA
- Rab11: located in, IDA PMID:16172984; IDA PMID:17914057; IDA PMID:19934220
- Rab23: located in, IDA PMID:20124028
- Rab35: located in, IDA PMID:22407366
- Rab5: located in, EXP PMID:19050045; IEA
- Rab8: located in, IDA PMID:26839362; IEA
- Rac1: located in, IDA PMID:15777717
- Rack1: located in, IDA PMID:17584887
- Rad1: located in, EXP PMID:22666434; IEA
- Rad23: located in, HDA PMID:24292889; IEA
- Rae1: located in, EXP PMID:23788425; IDA PMID:27494403; IEA
- Ran: is active in, IBA | located in, EXP PMID:12121620; IDA PMID:12653959; IEA
- Ran-like: is active in, IBA | located in, IDA PMID:12653959; IEA
- RanBPM: is active in, IBA | located in, IDA PMID:18762575; IDA PMID:20498842; IEA
- RanGAP: located in, IDA PMID:17032737; IDA PMID:30549175; IEA
- raskol: located in, EXP PMID:30763317; IEA
- Rbfox1: is active in, IBA | located in, IDA PMID:20724451; IDA PMID:26954550
- Rbpn-5: located in, IDA PMID:24104056
- reb: located in, IDA PMID:25617778
- rec: located in, EXP PMID:36355348; IEA
- RecQ4: is active in, IBA | located in, IDA PMID:18755177; IEA
- ref(2)P: located in, EXP PMID:22622177; IEA
- REG: colocalizes with, IDA PMID:12662925
- regucalcin: is active in, IBA | located in, IDA PMID:30885036; IEA
- Rel: located in, IDA PMID:11269501; IDA PMID:11943764; IEA
- rempA: located in, IDA PMID:41931626
- Rep: located in, ISS PMID:10082978
- Reph: located in, HDA PMID:26896675
- repo (reversed polarity): located in, IDA PMID:21302253
- REPTOR: located in, EXP PMID:25920570; IEA
- rg: located in, IDA PMID:9334242; IEA
- Rga: located in, EXP PMID:23303381; IEA
- rho: located in, HDA PMID:26896675
- Rho1: located in, IDA PMID:19576201
- RhoGAP93B: is active in, IBA | located in, IDA PMID:15342493
- RhoGEF4: is active in, IBA | located in, IDA PMID:17011730
- ric8a: located in, IDA PMID:16228010; IDA PMID:16228011; EXP PMID:25074811; IEA
- rig: located in, IDA PMID:14645129; EXP PMID:20452345; EXP PMID:24391840; EXP PMID:26098872; 1 more
- rin: located in, HDA PMID:24292889; IEA
- Rm62: is active in, IBA | located in, HDA PMID:24292889
- rngo: is active in, IBA | located in, IDA PMID:21444692; HDA PMID:24292889; IEA
- Roc2: located in, IDA PMID:20368978; IEA
- rod: is active in, IBA | located in, IDA PMID:15886105
- rols: located in, IDA PMID:11709190; IDA PMID:15955848
- Rop: located in, NAS PMID:10218158; IEA
- RpL10: located in, IDA PMID:17470283
- RpL11: located in, IDA PMID:23638349; ISS; IEA
- RpL32: located in, IDA PMID:23638349
- RpL36: located in, IDA PMID:23638349; IEA
- RpL41: located in, IDA PMID:23638349
- RpL8: located in, IDA PMID:23638349; IEA
- Rpn10: located in, HDA PMID:24292889
- Rpn13: is active in, IBA | located in, HDA PMID:24292889; IEA
- Rpp20: located in, IDA PMID:14715275; IEA
- RpS11: located in, IDA PMID:23638349; IEA
- RpS13: located in, IDA PMID:23638349; ISS; IEA
- RpS15: located in, IDA PMID:23638349
- RpS18 (Ribosomal protein S18): located in, IDA PMID:23638349; IEA
- RpS2 (Ribosomal protein S2): located in, IDA PMID:23638349; IEA
- RpS21: located in, EXP PMID:10022917; IEA
- RpS3: located in, EXP PMID:25858587; IEA
- RpS5a: located in, IDA PMID:23638349
- RpS9: located in, IDA PMID:23638349; ISS; IEA
- Rpt5: located in, HDA PMID:24292889; IEA
- Rpt6: located in, IDA PMID:9469929; IEA
- Rrp4: located in, IDA PMID:16407406; IEA
- Rrp40 (Ribosomal RNA processing 40): located in, IDA PMID:16407406; ISS; IEA
- Rrp42: located in, IDA PMID:16407406; IEA
- Rrp46: located in, IDA PMID:16407406
- rsh: located in, IDA PMID:21422168
- Rtnl1: located in, IDA PMID:16847576; IDA PMID:19303437
- rudhira: located in, IDA PMID:18060846; IEA
- rump: is active in, IBA | located in, IDA PMID:18234721
- S6KL: is active in, IBA | located in, EXP PMID:25748449; IEA
- san: located in, IDA PMID:14653991; IEA
- Sas-4 (Spindle assembly abnormal 4): located in, HDA PMID:26896675
- sbm: located in, IDA PMID:30231999
- sbr: located in, EXP PMID:14729961; IEA
- Sc2: located in, HDA PMID:26896675
- scaf (scarface): located in, IDA PMID:25737837
- SCAR: located in, IDA PMID:22275148
- scb: located in, IDA PMID:19035354; IEA
- scf: located in, IDA PMID:9774687
- scny: located in, EXP PMID:19837371; IEA
- scra (scraps): located in, IDA PMID:7559773
- sds22: is active in, IBA | located in, IDA PMID:20368978
- Sec5: located in, IDA PMID:15897260; IDA PMID:15955846; IDA PMID:20630948
- Sec6: located in, IDA PMID:15897260; IDA PMID:20237161; IEA
- Sec8 (Secretory 8): located in, IDA PMID:15897260; IDA PMID:20237161; IDA PMID:24607370
- Septin1: located in, EXP PMID:8590810; IEA
- serp: located in, IDA PMID:18083504
- SerRS: located in, TAS PMID:26761199; IEA
- Setd3 (SET domain containing 3): located in, IDA PMID:30067821; EXP PMID:30526847; IEA
- sgg: is active in, IBA | located in, IDA PMID:15691767; IDA PMID:19029800; IEA
- Shark (SH2 ankyrin repeat kinase): located in, IDA PMID:7892198; IEA
- shi: is active in, IBA | located in, IDA PMID:25661871; IEA
- Shmt (Serine hydroxymethyl transferase): located in, IDA PMID:28515048
- shot: is active in, IBA | located in, HDA PMID:25294944; IEA
- shu (shutdown): is active in, IBA | located in, IDA PMID:10978289; EXP PMID:22902557; IEA
- sicily: located in, IDA PMID:23509070; IEA
- Sid (Stress induced DNase): located in, IDA PMID:25083901
- sigmar: is active in, IBA | located in, IDA PMID:25836674; ISS; IEA
- sim: located in, IDA PMID:18332128; IEA
- sip1: located in, HDA PMID:26896675
- Sirt1: located in, EXP PMID:12086602; IDA PMID:12524341; IEA
- Sirt2: located in, ISS PMID:10873683
- Ski6 (Ski6): located in, IDA PMID:16407406
- sktl: located in, EXP PMID:18948416; IEA
- Slbp: is active in, IBA | located in, IDA PMID:11157774; IDA PMID:14999087
- Slob: located in, NAS PMID:9539129; IEA
- sls: located in, EXP PMID:11062264; IEA
- SMC2: located in, IDA PMID:23637630
- smg: located in, IDA PMID:10488336; IDA PMID:25816335; IEA
- Smn: located in, IDA PMID:16533947; EXP PMID:17595295; IDA PMID:18923150; IDA (part of follicle cell of egg chamber; part of female germ line stem cell; part of cystoblast) PMID:19464282; 3 more
- Smox: located in, EXP PMID:10320478; IEA
- Smu1: located in, IDA PMID:22593074
- Smyd4-1: is active in, IBA | located in, IDA PMID:18714374
- Smyd4-2: is active in, IBA | located in, IDA PMID:18714374
- Smyd4-3: is active in, IBA | located in, IDA PMID:18714374
- Smyd4-4 (SET and MYND domain containing, class 4, member 4): located in, IDA PMID:18714374
- SmydA-1: is active in, IBA | located in, IDA PMID:18714374
- SmydA-4: located in, IDA PMID:18714374
- SmydA-9: located in, IDA PMID:18714374
- sn (singed): is active in, IBA | located in, IDA PMID:8163553
- snky: located in, EXP PMID:17092953; IEA
- Snup: located in, EXP PMID:23885126; IEA
- sol: is active in, IBA | located in, NAS PMID:15382138
- spas: is active in, IBA | located in, IDA PMID:15242610; IDA PMID:15562320; IDA PMID:15823537; IEA
- speck: located in, EXP PMID:32955431; IEA
- spg: is active in, IBA | located in, IDA PMID:21283588; IEA
- spir: located in, IDA PMID:16518391
- spn-E: is active in, IBA | located in, NAS PMID:10021357; IDA PMID:16530043; EXP PMID:26295961; IEA
- spn-F: located in, IDA PMID:18796167; IEA
- Spn43Aa: located in, HDA PMID:26896675
- sqd (squid): located in, EXP PMID:10197986; TAS PMID:11700288; EXP PMID:7684991; IEA
- sqh (spaghetti squash): is active in, IBA | located in, IDA PMID:16174742; IDA PMID:20920606
- Src42A: located in, HDA PMID:24292889
- stac: located in, EXP PMID:27323327; IEA
- stau: located in, IDA PMID:9888987
- Ste:CG33236: is active in, IBA | located in, IDA PMID:19422836
- Ste:CG33237: is active in, IBA | located in, IDA PMID:19422836
- Ste:CG33238: is active in, IBA | located in, IDA PMID:19422836
- Ste:CG33239: is active in, IBA | located in, IDA PMID:19422836
- Ste:CG33240: is active in, IBA | located in, IDA PMID:19422836
- Ste:CG33241: is active in, IBA | located in, IDA PMID:19422836
- Ste:CG33242: is active in, IBA | located in, IDA PMID:19422836
- Ste:CG33243: is active in, IBA | located in, IDA PMID:19422836
- Ste:CG33244: is active in, IBA | located in, IDA PMID:19422836
- Ste:CG33245: is active in, IBA | located in, IDA PMID:19422836
- Ste:CG33246: is active in, IBA | located in, IDA PMID:19422836
- Ste:CG33247: is active in, IBA | located in, IDA PMID:19422836
- stnB: located in, EXP PMID:10407025; EXP PMID:11160392; IEA
- Strica: is active in, IBA | located in, IDA PMID:11550090
- Strip: located in, IDA PMID:31164352
- STUB1: is active in, IBA | located in, ISS PMID:10330192
- Su(dx): is active in, IBA | located in, IDA PMID:17656366; IEA
- Su(H): located in, IDA PMID:8674407; IEA
- Su(var)2-10: located in, IDA PMID:11390354
- sud1: is active in, IBA | located in, IDA PMID:24550463; IEA
- svp: located in, IDA PMID:11404079; IEA
- Sxl: is active in, IDA PMID:7516476; IDA PMID:9182767 | located in, IDA PMID:22645327; IEA
- t (tan): located in, EXP PMID:17154266; HDA PMID:26896675; IEA
- Taf10: located in, IDA PMID:10669741; IEA
- Taf10b: located in, IDA PMID:10669741; IEA
- Taf11: located in, IDA PMID:26257286; IEA
- Tailor: located in, EXP PMID:26145176; IEA
- Tak1: located in, IDA PMID:24429281
- tal-1A: located in, EXP PMID:26383956; IEA
- tal-2A: located in, EXP PMID:26383956; IEA
- tal-3A: located in, EXP PMID:26383956; IEA
- tal-AA: located in, EXP PMID:26383956; IEA
- tamo: is active in, IBA | located in, IDA PMID:12653959; IEA
- Tango11: located in, HDA PMID:26896675; IEA
- tant: located in, IDA PMID:11397012; HDA PMID:26896675; IEA
- Tao: is active in, IBA | located in, EXP PMID:23266957; EXP PMID:25589578; EXP PMID:26954546; IEA
- Tbcb: located in, IDA PMID:22855530; IEA
- Tbce: is active in, IBA | located in, IDA PMID:19297412; IEA
- Tcs1: is active in, ISS; IBA | located in, IEA
- Tcs5: located in, IDA PMID:23444356; IEA
- temp: is active in, IBA | located in, IDA PMID:24492843
- TER94: located in, IDA PMID:10564274; HDA PMID:24292889; IEA
- Tes: is active in, IBA | located in, IDA PMID:22355594; IEA
- tHMG1: located in, IDA PMID:25464903
- tHMG2: located in, IDA PMID:25464903
- thr: located in, IDA PMID:12231632; IEA
- ThrRS (Threonyl-tRNA synthetase): located in, TAS PMID:26761199; IEA
- tilB: is active in, IBA | located in, IDA PMID:20215474; IEA
- tim: located in, IDA PMID:12944510; IDA PMID:16410523; IDA PMID:17369364
- Tl: located in, EXP PMID:15373972; IEA
- Tmem63: located in, IDA PMID:20368978
- toc: colocalizes with, IBA
- Tom: located in, IDA PMID:10662650
- Top1: located in, IDA PMID:10885744; IEA
- Top2: located in, EXP PMID:10885744; IEA
- Traf4: is active in, IBA | located in, IDA PMID:17139248; IEA
- Trax: is active in, IBA | located in, IDA PMID:17028328; IEA
- trbl: located in, EXP PMID:23305818; EXP PMID:25329475; EXP PMID:29025897; IEA
- trc: located in, EXP PMID:11102376; IDA PMID:15591127; IDA PMID:15975907; IDA PMID:22413091; 1 more
- Trf4-1 (Topoisomerase related function 4-1): located in, EXP PMID:26786835; IEA
- TrpRS: is active in, IBA | located in, TAS PMID:26761199; IEA
- tsh: located in, IDA PMID:9707400; IEA
- tsu (tsunagi): located in, IDA PMID:11691839; EXP PMID:12730685; IDA PMID:17628520; IEA
- tub: is active in, IBA | located in, IDA PMID:7635064; IEA
- tud: located in, IDA PMID:20659974; EXP PMID:28945271; IEA
- Tudor-SN: located in, EXP PMID:14508492; IDA PMID:26808625; IEA
- tut: located in, IDA PMID:25412508; IEA
- twf: located in, IDA PMID:11724820; IDA PMID:20410372
- twi: located in, IDA PMID:20802461

Identifier: GO:0005737
Parent terms: is a cellular anatomical structure; part of intracellular anatomical structure
Child terms with annotated genes: cytoplasmic ubiquitin ligase complex (3); protein phosphatase type 1 complex (9); cytoplasmic exosome (RNase complex) (9); phagophore assembly site (21); mitochondrion (1146); vacuole (260); endoplasmic reticulum (794); endoplasmic reticulum-Golgi intermediate compartment (29); Golgi apparatus (453); cytosol (1700); eukaryotic translation initiation factor 2 complex (4); eukaryotic translation initiation factor 2B complex (6); eukaryotic translation initiation factor 3 complex (16); eukaryotic translation elongation factor 1 complex (4); nascent polypeptide-associated complex (9); cytoplasmic microtubule (48); cell cortex (220); phosphorylase kinase complex (3); protein farnesyltransferase complex (2); Rab-protein geranylgeranyltransferase complex (4); phenylalanine-tRNA ligase complex (2); eukaryotic translation initiation factor 4F complex (12); sarcoplasm (15); glutamate-cysteine ligase complex (2); translation release factor complex (2); membrane coat (36); SNARE complex (26); SCAR complex (5); PAN complex (2); cytoplasmic vesicle (530); N-terminal protein acetyltransferase complex (11); mitochondrial cloud (3); Atg12-Atg5-Atg16 complex (3); proteasome storage granule (2); methylosome (1); pICln-Sm protein complex (5); SMN-Sm protein complex (11); cytoplasmic ribonucleoprotein granule (150); microbody (124); RAVE complex (2); contractile muscle fiber (80); multi-eIF complex (3); fusome (38); spectrosome (8); tricarboxylic acid cycle heteromeric enzyme complex (14); electron transfer flavoprotein complex (2); pyruvate dehydrogenase (lipoamide) phosphatase complex (2); perinuclear region of cytoplasm (124); signal recognition particle (8); Ski complex (3); germ plasm (49); phagophore (2); cytosolic translation preinitiation complex (21); WASH complex (7); subsynaptic reticulum (12); phosphopantothenoylcysteine decarboxylase complex (1); ciliary plasm (93); cytoplasmic region (80); neuron projection cytoplasm (43); dynein axonemal particle (7)
